# stat3

Organism: Homo sapiens
Source: Harmonizome dataset Phosphosite Textmining Biological Term Annotations
Set type: biological term
Association: protein-biological term associations by occurrence of biological term in abstracts of publications describing phosphosite on protein
Measurement: association by text-mining

signal transducer and activator of transcription 3 (acute-phase response factor). The protein encoded by this gene is a member of the STAT protein family. In response to cytokines and growth factors, STAT family members are phosphorylated by the receptor associated kinases, and then form homo- or heterodimers that translocate to the cell nucleus where they act as transcription activators. This protein is activated through phosphorylation in response to various cytokines and growth factors including IFNs, EGF, IL5, IL6, HGF, LIF and BMP2. This protein mediates the expression of a variety of genes in response to cell stimuli, and thus plays a key role in many cellular processes such as cell growth and apoptosis. The small GTPase Rac1 has been shown to bind and regulate the activity of this protein. PIAS3 protein is a specific inhibitor of this protein. Three alternatively spliced transcript variants encoding distinct isoforms have been described. [provided by RefSeq, Jul 2008] (NCBI Entrez Gene Database, 6774)

Genes (116):
AGTR1 AKT1 AR ATF2 ATM BMX CAV1 CAV2 CBL CDC25C CDK5 CHEK1 CREB1 CSF1R CSF3R CXCR4 DAPK3 DDR1 DOK1 DYRK1A EGFR EIF2S1 EIF4E EIF4EBP1 ERBB2
ETV6 FER FES FGFR1 FGFR3 FLT3 FOS FYN GOLGA2 GSK3A GSK3B H2AX IFNAR2 IFNGR1 IL13RA1 IL21R IL22RA1 IL2RB IL6ST IL9R IRS1 ITGB3 ITGB4 JAK1 JAK2
JUN KDR LCK LEPR LIFR LYN MAP2K1 MAP2K2 MAP2K3 MAP2K4 MAP2K6 MAPK1 MAPK14 MAPK3 MAPK8 MAPK9 MAPKAPK2 MET MITF MMP14 MPL MTOR MYC NEK6 OSBP
OSMR PAG1 PDGFRB PDIA3 PDPK1 PEAK1 PLCG1 POLR2A PRKAA1 PRKCD PTEN PTK2 RELA RET RPS6 RPS6KA1 RPS6KA5 RPS6KB1 SHC1 SIRPA SLC40A1 SMAD1 SMAD2 SMAD5 SMAD9
SOCS3 SRC STAP2 STAT1 STAT2 STAT3 STAT4 STAT5A STAT5B STAT6 SYK TGFBR1 TH TP53 TRIM28 ZAP70
